Sparse anterior scalp hair
Homo sapiens, Human Phenotype Ontology gene annotations

Decreased number of head hairs per unit area on the anterior region of the scalp.

Identifier: HP:0004768
Synonyms: Sparse scalp hair at front of head; Thin scalp hair at front of head
Parent terms: is a Abnormality of the frontal hairline; is a Sparse scalp hair

Genes with this phenotype in their diseases (2):
- APC2 (APC regulator of Wnt signaling pathway 2): Sotos syndrome (ORPHA:821, frequent)
- NSD1 (nuclear receptor binding SET domain protein 1): Sotos syndrome (ORPHA:821, frequent)
